Compound: Pilocarpine hydrochloride
Species: Homo sapiens
Database: DSigDB
Evidence: approved drug, PubChem bioassay activity

Targets (4):
- CHRM3 (cholinergic receptor muscarinic 3)
- CHRM5 (cholinergic receptor muscarinic 5)
- CHRM1 (cholinergic receptor muscarinic 1)
- MAP4K2 (mitogen-activated protein kinase kinase kinase kinase 2)
